# histone H4R3 methyltransferase activity

Organism: Xenopus tropicalis
Source: Gene Ontology annotations
Aspect: molecular function
Evidence codes: IEA electronic annotation; ISS sequence or structural similarity

Catalysis of the reaction: S-adenosyl-L-methionine + (histone H4)-arginine (position 3) = S-adenosyl-L-homocysteine + (histone H4)-N-methyl-arginine (position 3). This reaction is the addition of a methyl group to the arginine residue at position 3 of histone H4, producing histone H4R3me.

Genes annotated directly (4):
- prmt7 (protein arginine methyltransferase 7): enables, IEA
- prmt5 (protein arginine methyltransferase 5): enables, IEA
- prmt6 (protein arginine methyltransferase 6): enables, ISS
- prmt1 (protein arginine methyltransferase 1): enables, ISS

Identifier: GO:0044020
Synonyms: histone H4KR3 methylation; histone H4R3 arginine methylase activity; histone methylase activity (H4-R3 specific); histone methyltransferase activity (H4-R3 specific); histone-arginine N-methyltransferase activity (H4-R3 specific)
Parent terms: is a protein-arginine N-methyltransferase activity; is a histone H4 methyltransferase activity
